Organism: Homo sapiens
Source: Harmonizome dataset GeneRIF Biological Term Annotations
Set type: biological term
Association: gene-biological term associations from literature-supported statements describing functions of genes
Measurement: association by literature curation

Genes (17):
- CRP (C-reactive protein)
- HNF1B (HNF1 homeobox B)
- GCK (glucokinase)
- HLA-A (major histocompatibility complex, class I, A)
- GJB2 (gap junction protein beta 2)
- DCN (decorin)
- JUN (Jun proto-oncogene, AP-1 transcription factor subunit)
- AGL (amylo-alpha-1,6-glucosidase and 4-alpha-glucanotransferase)
- ZNF592 (zinc finger protein 592)
- NKX2-1 (NK2 homeobox 1)
- SYT2 (synaptotagmin 2)
- PDCD1 (programmed cell death 1)
- TNF (tumor necrosis factor)
- ITPR1 (inositol 1,4,5-trisphosphate receptor type 1)
- GJB6 (gap junction protein beta 6)
- GNAS (GNAS complex locus)
- COL11A2 (collagen type XI alpha 2 chain)

Set: nonprogressive
